microRNA set: CFAP70
Species: Homo sapiens
Database: miEAA, miRTarBase mature

microRNAs (1):
- hsa-miR-335-5p
